negative regulation of rRNA processing
Homo sapiens, Gene Ontology annotations

Any process that stops, prevents, or reduces the frequency, rate or extent of rRNA processing.

Identifier: GO:2000233
Parent terms: is a negative regulation of gene expression; is a negative regulation of RNA metabolic process; is a negative regulation of ribosome biogenesis; is a regulation of rRNA processing
Regulates: negatively regulates rRNA processing
Aspect: biological process
Evidence codes: IDA direct assay; ISS sequence or structural similarity

Genes annotated directly (2):
- KAT2B (lysine acetyltransferase 2B): involved in, IDA PMID:26867678
- NUDT16 (nudix hydrolase 16): involved in, ISS
